HMY-1
Homo sapiens, Enrichr library DepMap CRISPR GeneDependency CellLines 2023

Set type: genes whose CRISPR knockout reduces the fitness of a cancer cell line
Resource: https://depmap.org/

Genes (329):
SMS, ARF6, CSDE1, UBB, UBE2R2, EMC4, HEXIM1, ARNT, MGA, CDC25A, AKR7A3, HIKESHI, WDR48, RNF31, MLX, TMEM127, DRAP1, DDN, UBR5, SLC25A5, KDSR, CDC42SE1, MZT2A, TKT, PALB2,
PTTG1, H2AC21, WAC, TWF1, ITGB5, TSPYL5, MARCHF9, BRPF1, PGM3, HEATR6, NIPBL, KIF18B, MCMBP, BIRC2, NFE2L3, FUBP1, GTSE1, TEN1, RPIA, RAB10, LENG1, COX11, TAF1D, MMGT1, CUL2,
DUSP10, JMJD6, KPNA2, FCHO2, TMSB10, PDS5A, UBE2Q1, PPP6C, PAXIP1, GOLGA6B, AKIRIN1, TRIM28, BRAF, PNKP, BRD2, NR2C2AP, WDR26, PRPF40B, COASY, NASP, KRTAP4-9, IPPK, EPG5, HAPSTR1, RMI2,
TAF5L, DSCC1, FADD, VPS53, MAPK1, OTUD5, POLR1G, ZMYND8, PEA15, SCNM1, ACD, CFAP410, LSM12, KRTCAP2, GOLGA6D, HSP90AB1, CYB5B, DDIT3, USP14, PTMS, PPM1G, CLK2, SOX10, KAT6A, FANCM,
MEMO1, ATP23, CENPX, THRAP3, TMX2, BTAF1, REM1, MSL1, HUS1, MON2, MRE11, TAFAZZIN, UCHL5, EPC2, ZNF658, AP3B1, FERMT2, HSPA14, MBTD1, NAA30, CYP27B1, MAPRE1, MKLN1, EPOP, ATG9A,
ATG12, GLRX5, PSME3, PDCD5, ELAVL1, TIGD5, RB1CC1, KHSRP, TSEN34, VEZF1, PC, THAP5, ZNF468, HMGN1, OST4, GPAT2, ATF7IP, CCDC51, MED19, ZC3H3, TSC22D2, ZFP36L2, SLC38A2, ENO1, INHBE,
NSMCE4A, LMNA, CCDC137, SPMAP1, TEPSIN, TIPRL, KATNB1, PTK2, CS, DUSP22, CDCA3, DUSP4, NEK1, PRDM10, RNF168, VMA21, TXNRD1, MAEA, PPP6R3, ITGAV, MEX3A, YJEFN3, PAQR6, SAMD4B, PROCA1,
FAHD2A, RIF1, FOXO3B, PDCL3, POLE3, TAF3, IGHMBP2, ATP5MG, PPP2R2A, CMIP, ZEB2, SETDB1, METTL1, DICER1, PDPR, AP3D1, CRTC3, RHOA, LTB4R2, RPRML, EIF5B, ARHGEF5, ASNS, TSLIG3B, PYM1,
CHD1, MITF, POGZ, AHR, RCOR1, DNLZ, SLC7A11, STARD3, UBAP2L, HAPLN2, MED10, DRG1, ELOA, CCDC74B, LEMD2, LMBR1L, ZFC3H1, LCE3A, KEAP1, COP1, QRICH1, OR6B3, DLST, SOCS3, LYZ,
MIX23, TLN1, RTRAF, TROAP, KAT7, AK2, DPY30, MAP3K7, ATP1B3, WWTR1, PDCD6, MCPH1, MT2A, TADA2A, COIL, MDM2, GTF3C6, DNAJA1, SCG5, TFAP2A, BRMS1, SDHB, LENG8, WDR83OS, JAZF1,
SLC25A38, PPA2, NSMCE2, KNTC1, MED25, SLMAP, PPARGC1B, RPP25L, BARD1, MAFF, ATXN2L, TBC1D10C, EMC1, TAF13, NUTM2A, TPSAB1, MTHFD1, CTAGE9, TSPAN31, LCMT1, SLC3A2, GOLGA8N, SOX9, RAD23A, TIMM8A,
INTS10, PPM1D, TCERG1, FIS1, CYB5R4, SMARCA4, PRUNE1, MED13L, SIGLEC11, ILK, SNRNP48, PNISR, CXXC1, IL17D, OR4N2, MED24, RBM33, POT1, AQP7, NAF1, TSFM, MBTPS2, AVIL, FOXK1, TAF4,
REV3L, SAP130, NUDT16L1, TRAF2, CARM1, EMC2, ZNF699, CASC3, IRF4, SINHCAF, STARD7, PACS1, DPY19L2, CTDNEP1, AGAP2, TACC3, GOLGA8R, EMC6, KRTAP5-1, UXS1, PLEKHN1, MATN1, KLHL11, TOR2A, PPME1,
H1-2, CIT, NAA35, OS9
